Gene set: nuclear receptor binding
Organism: Homo sapiens
Source: Harmonizome dataset GO Molecular Function Annotations 2023
Set type: molecular function
Association: gene-molecular function associations from curated gene annotations
Measurement: association by literature curation
Interacting selectively and non-covalently, in a ligand dependent manner, with a nuclear receptor protein. (Gene Ontology, GO_0016922)
Link: http://amigo.geneontology.org/amigo/term/GO:0016922

Genes (116):
- TAF1 (TATA-box binding protein associated factor 1)
- SMARCE1 (SWI/SNF related BAF chromatin remodeling complex subunit E1)
- GAS2L1 (growth arrest specific 2 like 1)
- NR4A1 (nuclear receptor subfamily 4 group A member 1)
- NCOA1 (nuclear receptor coactivator 1)
- LCOR (ligand dependent nuclear receptor corepressor)
- CCDC62 (coiled-coil domain containing 62)
- PARK7 (Parkinsonism associated deglycase)
- DCAF13 (DDB1 and CUL4 associated factor 13)
- NR1H4 (nuclear receptor subfamily 1 group H member 4)
- RXRA (retinoid X receptor alpha)
- TADA3 (transcriptional adaptor 3)
- ISL1 (ISL LIM homeobox 1)
- PKN1 (protein kinase N1)
- RERG (RAS like estrogen regulated growth inhibitor)
- RNF14 (ring finger protein 14)
- NR4A2 (nuclear receptor subfamily 4 group A member 2)
- BCAS3 (BCAS3 microtubule associated cell migration factor)
- TRIP12 (thyroid hormone receptor interactor 12)
- SNW1 (SNW domain containing 1)
- ZNHIT3 (zinc finger HIT-type containing 3)
- KDM4C (lysine demethylase 4C)
- TRERF1 (transcriptional regulating factor 1)
- PAGR1 (PAXIP1 associated glutamate rich protein 1)
- MED30 (mediator complex subunit 30)
- SMAD3 (SMAD family member 3)
- RNF6 (ring finger protein 6)
- NR1I2 (nuclear receptor subfamily 1 group I member 2)
- HMGA1 (high mobility group AT-hook 1)
- BAZ2A (bromodomain adjacent to zinc finger domain 2A)
- TRIP6 (thyroid hormone receptor interactor 6)
- MED12 (mediator complex subunit 12)
- PPARGC1B (PPARG coactivator 1 beta)
- ASXL1 (ASXL transcriptional regulator 1)
- PPARGC1A (PPARG coactivator 1 alpha)
- FOXP1 (forkhead box P1)
- SRARP (steroid receptor associated and regulated protein)
- DCAF1 (DDB1 and CUL4 associated factor 1)
- WBP2 (WW domain binding protein 2)
- BUD31 (BUD31 spliceosome associated protein)
- MED13 (mediator complex subunit 13)
- CNOT1 (CCR4-NOT transcription complex subunit 1)
- ZBTB7A (zinc finger and BTB domain containing 7A)
- NR0B1 (nuclear receptor subfamily 0 group B member 1)
- PHB2 (prohibitin 2)
- MMS19 (MMS19 cytosolic iron-sulfur assembly component)
- DNAAF4 (dynein axonemal assembly factor 4)
- PPID (peptidylprolyl isomerase D)
- KDM1A (lysine demethylase 1A)
- TACC2 (transforming acidic coiled-coil containing protein 2)
- NCOA2 (nuclear receptor coactivator 2)
- MED17 (mediator complex subunit 17)
- PADI2 (peptidyl arginine deiminase 2)
- KDM3A (lysine demethylase 3A)
- TMF1 (TATA element modulatory factor 1)
- NR4A3 (nuclear receptor subfamily 4 group A member 3)
- BRD8 (bromodomain containing 8)
- TAF10 (TATA-box binding protein associated factor 10)
- THRAP3 (thyroid hormone receptor associated protein 3)
- ARID1A (AT-rich interaction domain 1A)
- CRX (cone-rod homeobox)
- GTF2B (general transcription factor IIB)
- DDX54 (DEAD-box helicase 54)
- ARID5A (AT-rich interaction domain 5A)
- JMJD1C (jumonji domain containing 1C)
- TCF7L2 (transcription factor 7 like 2)
- KDM5D (lysine demethylase 5D)
- WIPI1 (WD repeat domain, phosphoinositide interacting 1)
- YWHAH (tyrosine 3-monooxygenase/tryptophan 5-monooxygenase activation protein eta)
- MED22 (mediator complex subunit 22)
- PROX1 (prospero homeobox 1)
- STRN (striatin)
- NCOA3 (nuclear receptor coactivator 3)
- CALR (calreticulin)
- PRAME (PRAME nuclear receptor transcriptional regulator)
- MED4 (mediator complex subunit 4)
- MYOD1 (myogenic differentiation 1)
- CRY1 (cryptochrome circadian regulator 1)
- TRIM68 (tripartite motif containing 68)
- NCOA6 (nuclear receptor coactivator 6)
- TAF7 (TATA-box binding protein associated factor 7)
- TGFB1I1 (transforming growth factor beta 1 induced transcript 1)
- PRKCB (protein kinase C beta)
- ACTN4 (actinin alpha 4)
- DDX5 (DEAD-box helicase 5)
- TRIP4 (thyroid hormone receptor interactor 4)
- NSD1 (nuclear receptor binding SET domain protein 1)
- EP300 (EP300 lysine acetyltransferase)
- LEF1 (lymphoid enhancer binding factor 1)
- TACC1 (transforming acidic coiled-coil containing protein 1)
- SMARCA4 (SWI/SNF related BAF chromatin remodeling complex subunit ATPase 4)
- SIRT1 (sirtuin 1)
- LATS1 (large tumor suppressor kinase 1)
- DAXX (death domain associated protein)
- MED16 (mediator complex subunit 16)
- MED14 (mediator complex subunit 14)
- STAT1 (signal transducer and activator of transcription 1)
- MED9 (mediator complex subunit 9)
- HMGN3 (high mobility group nucleosomal binding domain 3)
- NCOA7 (nuclear receptor coactivator 7)
- PRMT2 (protein arginine methyltransferase 2)
- NCOR1 (nuclear receptor corepressor 1)
- GTF2H1 (general transcription factor IIH subunit 1)
- TCF21 (transcription factor 21)
- TAF11 (TATA-box binding protein associated factor 11)
- NRIP1 (nuclear receptor interacting protein 1)
- OASL (2'-5'-oligoadenylate synthetase like)
- HIF1A (hypoxia inducible factor 1 subunit alpha)
- MED1 (mediator complex subunit 1)
- CTNNB1 (catenin beta 1)
- SMARCD3 (SWI/SNF related BAF chromatin remodeling complex subunit D3)
- ZNF366 (zinc finger protein 366)
- NKX3-1 (NK3 homeobox 1)
- ESR1 (estrogen receptor 1)
- STAT5B (signal transducer and activator of transcription 5B)
- FOXH1 (forkhead box H1)
